# NONMMUG039523

Organism: Mus musculus
Source: miEAA, NPInter mature

microRNAs (29):
- mmu-miR-503-5p
- mmu-miR-6353
- mmu-miR-10b-5p
- mmu-miR-6240
- mmu-miR-6342
- mmu-miR-6419
- mmu-miR-22-3p
- mmu-miR-542-3p
- mmu-miR-18b-5p
- mmu-miR-7061-3p
- mmu-miR-493-3p
- mmu-miR-330-5p
- mmu-miR-15a-5p
- mmu-miR-195a-5p
- mmu-miR-497a-5p
- mmu-miR-19a-3p
- mmu-miR-322-5p
- mmu-miR-326-3p
- mmu-miR-6901-5p
- mmu-miR-590-5p
- mmu-miR-15b-5p
- mmu-miR-1907
- mmu-miR-18a-5p
- mmu-miR-1224-5p
- mmu-miR-320-3p
- mmu-miR-16-5p
- mmu-miR-10a-5p
- mmu-miR-19b-3p
- mmu-miR-370-3p
